Organism: Rattus norvegicus
Source: miEAA, miRWalk GO mature

microRNAs (7):
rno-miR-30e-5p rno-miR-30c-5p rno-miR-130a-3p rno-miR-382-5p rno-miR-290 rno-miR-30b-5p rno-miR-30a-5p

microRNA set: GO0001655 urogenital system development
